# abnormal midbrain morphology

Organism: Mus musculus (genes given as human orthologs)
Source: Harmonizome dataset MPO Gene-Phenotype Associations
Set type: phenotype
Association: gene-phenotype associations from phenotyping studies of knockout mice
Measurement: association by various assays depending on phenotype

any structural anomaly associated with the brain region derived from the middle of the three cerebral vesicles of the embryo; this region controls sensory and motor functions in the adult, including eye movement and coordination of auditory and visual reflexes (Mammalian Phenotype Ontology, MP_0000897)

Genes (105):
BDNF, MYCBP2, CHRNB2, PAX5, TUBB2B, GRID2, NPAS3, SPTAN1, STRBP, IFT88, APAF1, CDKN1C, HIPK2, APC, ESR2, FUZ, NODAL, IREB2, CCNF, PAX2, NAPA, HSD17B7, TAL2, DLG5, VAC14,
LHX1, SHH, OTX1, FGF8, NAGLU, RFX4, ERF, UNC5C, PAK1IP1, KCNJ6, GLI3, PAX6, NEK1, RND3, ERBB3, GPR37, FGFR1, KAT2A, POU4F2, POU4F1, LMNB1, EN2, OTX2, HHAT, SUZ12,
SOS1, MTOR, CD247, NTF3, CRIPTO, CSNK2A1, GBX2, CIT, SMAD9, ZIC3, IL6, SSBP3, SPP1, MYH10, TMEM67, WNT1, USP14, FGF17, BAG6, NR4A2, VANGL2, NGFR, HYDIN, KAT6B, SMPD1,
KDM2B, MID1, HYOU1, FOXB1, DYRK1A, UCHL5, RAX, CYCS, LRP6, L1CAM, PITX3, AP3B1, SOD2, DKK1, SMAD1, ADH7, LMX1B, TULP3, PRKN, SIX3, HTT, MKS1, EN1, KIF2A, TFAP2D,
LEF1, PIKFYVE, CASP9, FOXC1, TENM2

Link: http://www.informatics.jax.org/searches/Phat.cgi?id=MP:0000897
